bitter taste receptor activity
Homo sapiens, Gene Ontology annotations

Combining with soluble bitter compounds to initiate a change in cell activity. These receptors are responsible for the sense of bitter taste.

Identifier: GO:0033038
Parent terms: is a taste receptor activity
Aspect: molecular function
Evidence codes: IBA biological aspect of ancestor; IDA direct assay; IEA electronic annotation

Genes annotated directly (23):
- TAS2R7 (taste 2 receptor member 7): enables, IDA PMID:20022913; IEA; IBA
- TAS2R10 (taste 2 receptor member 10): enables, IDA PMID:20022913; IEA
- TAS2R9 (taste 2 receptor member 9): enables, IEA; IBA
- TAS2R39 (taste 2 receptor member 39): enables, IDA PMID:20022913; IEA; IBA
- TAS2R4 (taste 2 receptor member 4): enables, IDA PMID:20022913; IEA; IBA
- TAS2R8 (taste 2 receptor member 8): enables, IDA PMID:20022913; IEA; IBA
- TAS2R14 (taste 2 receptor member 14): enables, IDA PMID:16720576; IDA PMID:20022913; IEA; IBA
- TAS2R43 (taste 2 receptor member 43): enables, IDA PMID:16720576; IDA PMID:20022913; IEA; IBA
- TAS2R30 (taste 2 receptor member 30): enables, IDA PMID:20022913; IEA; IBA
- TAS2R13 (taste 2 receptor member 13): enables, IDA PMID:20022913; IEA; IBA
- TAS2R46 (taste 2 receptor member 46): enables, IDA PMID:20022913; IEA; IBA
- TAS2R40 (taste 2 receptor member 40): enables, IDA PMID:20022913; IEA; IBA
- TAS2R36 (taste 2 receptor member 36): enables, IEA
- TAS2R2 (taste 2 receptor member 2 (gene/pseudogene)): enables, IDA PMID:28333344; IDA PMID:36929150; IEA
- TAS2R50 (taste 2 receptor member 50): enables, IDA PMID:20022913; IEA; IBA
- TAS2R5 (taste 2 receptor member 5): enables, IDA PMID:20022913; IEA; IBA
- TAS2R1 (taste 2 receptor member 1): enables, IDA PMID:20022913; IEA; IBA
- TAS2R33 (taste 2 receptor member 33): enables, IEA
- TAS2R20 (taste 2 receptor member 20): enables, IEA
- TAS2R3 (taste 2 receptor member 3): enables, IDA PMID:20022913; IEA; IBA
- TAS2R38 (taste 2 receptor member 38): enables, IDA PMID:20022913; IEA; IBA
- TAS2R31 (taste 2 receptor member 31): enables, IDA PMID:20022913; IEA; IBA
- TAS2R16 (taste 2 receptor member 16): enables, IDA PMID:16720576; IDA PMID:20022913; IEA; IBA

Shown not to apply (5):
- TAS2R41 (taste 2 receptor member 41): enables, IDA PMID:20022913
- TAS2R45 (taste 2 receptor member 45): enables, IDA PMID:20022913
- TAS2R19 (taste 2 receptor member 19): enables, IDA PMID:20022913
- TAS2R42 (taste 2 receptor member 42): enables, IDA PMID:20022913
- TAS2R60 (taste 2 receptor member 60): enables, IDA PMID:20022913
